Pathway: Chlorphenamine H1-Antihistamine Action
Species: Homo sapiens
Database: PathWhiz, Enrichment Map gene sets
Identifier: PW057579

Genes (8):
- ITPR1 (inositol 1,4,5-trisphosphate receptor type 1)
- GNG2 (G protein subunit gamma 2)
- NFKB1 (nuclear factor kappa B subunit 1)
- GNAQ (G protein subunit alpha q)
- PLCB1 (phospholipase C beta 1)
- HRH1 (histamine receptor H1)
- GNB1 (G protein subunit beta 1)
- PRKCB (protein kinase C beta)
